Organism: Homo sapiens
Source: DSigDB
Evidence: PubChem bioassay activity

Targets (3):
- AR (androgen receptor): Ratio Potency (uM) 0.0346654 uM; Potency 0.0779 uM; Potency 0.0977 uM; Ratio Potency (uM) 0.123509 uM
- ESR1 (estrogen receptor 1): Potency 54.4827 uM
- NR3C1 (nuclear receptor subfamily 3 group C member 1): Potency 2.4643 uM; Potency 7.7606 uM; Potency 17.7828 uM

Compound: prednisone
